# acid sphingomyelin phosphodiesterase activity

Organism: Danio rerio
Source: Gene Ontology annotations
Aspect: molecular function
Evidence codes: IBA biological aspect of ancestor

Catalysis of the reaction: H2O + sphingomyelin = ceramide + choline phosphate + H+ in an acidic environment.

Genes annotated directly (1):
- smpd1 (sphingomyelin phosphodiesterase 1): enables, IBA

Identifier: GO:0061750
Synonyms: acid sphingomyelinase
Parent terms: is a sphingomyelin phosphodiesterase activity
